Organism: Homo sapiens
Source: ChEA3 tissue library, all tissues
Content: genes co-expressed with the factor in samples of this tissue

Co-expressed genes (300):
FBRSL1, ZNF865, JMJD8, CNOT3, SETD1A, STK11, RNF126, PFDN6, DUS1L, FBRS, REXO1, SCAF1, EME2, ATXN2L, PRR12, CIC, MED25, CDT1, CAPN15, LRFN4, RAB11FIP3, IRX1, ZNF276, RTEL1-TNFRSF6B, PTOV1,
IRX3, MCRIP2, GRK6, TNRC18, EPN1, ANKRD11, TMEM259, ABHD17A, TAF10, ANAPC2, DNM2, SLC2A4RG, CSNK1D, TIGD5, RAB26, ERF, SREBF1, NPEPL1, JUND, KMT2B, ABCA7, FLYWCH1, HDAC10, KLHL17, DGKZP1,
SF3A2, MGRN1, PPP6R1, BRICD5, ULK1, TGFB1, PIGQ, RBM38, CLASRP, MED16, ZNF646, GGA3, DCAF15, PKD1P5, PITPNM2, RAVER1, GNB2, RNF40, ZNF777, LRRC24, CSNK1G2, MTA1, NOP53, WDR81, CACTIN,
SH2B1, C8orf82, SF1, INTS1, RP11-958N24.1, RECQL4, NPRL3, PPP1R12C, ZNF687, SH3GLB2, MAP2K7, SLC33A2, WFIKKN1, HDAC7, NDOR1, GLI4, MIB2, FAM53B, ZNF580, MZF1, PPDPF, SCRIB, SYMPK, TMC6, ZNF598,
INPP5E, ERFE, ZNF787, FBXL6, FZR1, ARHGEF1, SBF1, SNRNP70, AKT1S1, TNK2, DOT1L, PKD1P1, MROH6, IDUA, CPSF1, ZMIZ2, OGFR, WASH6P, EML3, BCL9L, ST3GAL2, MLLT6, BAG6, KAZALD1, DMPK,
DGKQ, LZTR1, PTPN23, MBD6, LENG8, P2RY11, CBX4, HCFC1, TELO2, RPL28, INO80E, SLC25A10, MBD3, PCNX3, H1-10, MAP2K2, REPIN1, GTPBP6, KIAA2013, ANK1, POM121, TRIM41, AXIN1, FOXP4, MAPK8IP3,
WDTC1, PHRF1, PIEZO1, KLF16, ANTKMT, PACS1, POM121C, RNF187, SLC38A10, HSF1, MOGS, MC1R, CSK, LRRC14, IRF2BP1, MAVS, MAZ, CHERP, BBC3, GSK3A, ARHGDIA, TAF1C, ATG2A, MIDN, ZBTB7A,
SRCAP, AMDHD2, ATP6V0C, TONSL, SETD1B, TRAPPC14, WASH2P, ZNF316, CIZ1, INF2, HAGHL, LMF2, PIP4P1, KDM4B, U2AF2, ESPN, MXD4, RHOT2, LDB1, BTBD2, PKMYT1, OSBP2, PATL1, GAK, GRK2,
PPP1R35, PIK3R2, GLIS2, TBC1D10B, D2HGDH, FAM193B, WDR90, MROH1, CTD-2218G20.1, MSLNL, METRN, NCOR2, FBXL19, SPSB2, SMPD4, AC145212.2, CTU1, KCNH2, CTU2, DENND4B, ASPSCR1, SLC26A1, GUCD1, CTB-60B18.10, CARMIL2,
TLE5, CLCN7, TMC5, NELFB, MAFK, NUP210, TRIM11, ZFTRAF1, MAP3K11, CAMSAP3, CBX8, IRF3, SLC4A2, ARRDC1, CDC34, DNASE1L2, TAOK2, CRTC2, GATAD2A, PPAN-P2RY11, MICALL2, TECPR1, PKLR, ZNF446, TMEM184A,
ZDHHC8, HGS, POLRMT, ATP2A3, RTEL1, USF2, KDM5C, CABLES2, SAP25, IKBKG, TSC2, CRACR2B, ZNF628, BAZ2A, KLF2, XAB2, LRCH4, UBTF, SART1, ECI1, ZSWIM8, KRABD3, UBALD2, RING1, RHOT1P1,
PRKD2, ANKRD13B, HNRNPUL1, DBNL, TAS1R3, FAAP100, ZBTB12, ARFGAP1, CTDNEP1, AKT1, TEPSIN, FSCN2, RP11-1212A22.1, E4F1, PAQR4, SCAMP4, RABL6, DGKD, SRRM2, BRD2, STRN4, MLLT1, MXD3, ARHGEF18, ASB6

Transcription factor: ZFPM1 (zinc finger protein, FOG family member 1)
